Organism: Mus musculus
Source: miEAA, GO Annotations indirect mature

microRNAs (1):
mmu-miR-17-5p

microRNA set: 17-beta-hydroxysteroid dehydrogenase (NAD+) activity (GO:0044594)
